Organism: Caenorhabditis elegans
Source: WormBase phenotype annotations

Genes whose perturbation gives this phenotype (12):
- mel-11 (cGMP-dependent protein kinase interacting domain-containing protein): (RNAi) WBPaper00042394
- valv-1 (Cysteine-rich protein 1): (RNAi) WBPaper00031650
- rho-1 (Ras-like GTP-binding protein rhoA): (RNAi) WBPaper00046221
- plc-1 (1-phosphatidylinositol 4,5-bisphosphate phosphodiesterase epsilon-1;Phosphoinositide phospholipase C): (RNAi) WBPaper00024307
- plc-3 (1-phosphatidylinositol 4,5-bisphosphate phosphodiesterase gamma plc-3): (RNAi) WBPaper00024307
- inx-12 (Innexin-12): (RNAi) WBPaper00042394
- nmy-1 (Myosin-11): (RNAi) WBPaper00042394
- stim-1 (Stromal interaction molecule 1): (RNAi) WBPaper00028479
- fln-1 (Calponin-homology (CH) domain-containing protein;FiLamiN (actin binding protein) homolog): (allele) WBPaper00037051
- zyx-1 (Zyxin): (allele) WBPaper00062008
- rme-2 (EGF-like domain-containing protein): (allele) WBPaper00003831
- spv-1: (allele) WBPaper00046331

Further genes annotated to more specific terms (3):
pezo-1, pat-10, lev-11

Phenotype: spermatheca physiology variant
Animals exhibit variations in any physical or chemical process required for cells as a collective unit of the spermatheca to carry out their normal functions or activities or be able to perceive and respond to stimuli, compared to control animals.
Identifier: WBPhenotype:0000978
Parent terms: is a hermaphrodite physiology variant; is a somatic gonad physiology variant
Child terms with annotated genes: spermatheca dilation defective (4); calcium signaling in spermatheca variant (1)
